Organism: Drosophila melanogaster
Source: Gene Ontology annotations
Aspect: molecular function
Evidence codes: IBA biological aspect of ancestor; IDA direct assay; IEA electronic annotation; NAS non-traceable author statement

Genes annotated directly (5):
- Sirt1 (Sirtuin 1): enables, IDA PMID:11281647; IDA PMID:11812793; IDA PMID:12086602; IDA PMID:12524341; 2 more
- Sirt2 (Sirtuin 2): enables, IDA PMID:18562277; NAS PMID:25578876; IEA; IBA
- Sirt4 (Sirtuin 4): enables, NAS PMID:25578876
- Sirt6 (Sirtuin 6): enables, NAS PMID:25578876; IEA
- Sirt7 (Sirtuin 7): enables, NAS PMID:25578876

GO term: histone deacetylase activity, NAD-dependent
Catalysis of the reaction: N(6)-acetyl-L-lysyl-[histone] + NAD+ + H2O = L-lysyl-[protein] + 2''-O-acetyl-ADP-D-ribose + nicotinamide. This reaction transfers an acetyl group from a histone to NAD, producing nicotinamide.
Identifier: GO:0017136
Synonyms: NAD-dependent histone deacetylase activity; NAD-dependent histone lysine deacetylase activity
Parent terms: is a histone deacetylase activity; is a NAD-dependent protein lysine deacetylase activity
Child terms with annotated genes: histone H3K14 deacetylase activity, NAD-dependent (1); histone H3K9 deacetylase activity, NAD-dependent (2); histone H4K16 deacetylase activity, NAD-dependent (1); histone H3K18 deacetylase activity, NAD-dependent (1)
